GO term: negative regulation of cholesterol storage
Species: Bos taurus
Database: Gene Ontology annotations
Description: Any process that decreases the rate or extent of cholesterol storage. Cholesterol storage is the accumulation and maintenance in cells or tissues of cholesterol, cholest-5-en-3 beta-ol, the principal sterol of vertebrates and the precursor of many steroids, including bile acids and steroid hormones.
Identifier: GO:0010887
Parent terms: is a regulation of cholesterol storage; is a negative regulation of lipid storage
Regulates: negatively regulates cholesterol storage
Aspect: biological process
Evidence codes: IBA biological aspect of ancestor; IEA electronic annotation

Genes annotated directly (3):
- NR1H3 (nuclear receptor subfamily 1 group H member 3): involved in, IEA
- TTC39B (tetratricopeptide repeat domain 39B): involved in, IEA
- TTC39D (tetratricopeptide repeat domain 39D): involved in, IBA
